Organism: Xenopus tropicalis
Source: Gene Ontology annotations
Aspect: biological process
Evidence codes: IBA biological aspect of ancestor

Genes annotated directly (1):
- slc38a3 (solute carrier family 38 member 3): involved in, IBA

GO term: asparagine transport
The directed movement of asparagine, alpha-aminosuccinamic acid, into, out of or within a cell, or between cells, by means of some agent such as a transporter or pore.
Identifier: GO:0006867
Parent terms: is a neutral amino acid transport; is a carboxylic acid transport; is a nitrogen compound transport
